Organism: Homo sapiens
Source: Gene Ontology annotations
Aspect: biological process
Evidence codes: IDA direct assay

Genes annotated directly (1):
- CES2 (carboxylesterase 2): involved in, IDA PMID:9169443

GO term: morphine catabolic process
The chemical reactions and pathways resulting in the breakdown of morphine, 17-methyl-7,8-didehydro-4,5alpha-epoxymorphinan-3,6alpha-diol. Morphine is a highly potent opiate analgesic psychoactive drug obtained form the opium poppy, Papaver somniferum.
Identifier: GO:0071273
Synonyms: morphine breakdown; morphine catabolism; morphine degradation
Parent terms: is a morphine metabolic process; is a isoquinoline alkaloid catabolic process
